microRNA set: microtubule polymerization
Species: Homo sapiens
Database: miEAA, miRPathDB GO Biological process mature

microRNAs (7):
hsa-miR-425-3p hsa-miR-153-3p hsa-miR-34a-5p hsa-miR-34c-5p hsa-miR-30a-3p hsa-miR-30e-3p hsa-miR-21-5p
